Organism: Xenopus tropicalis
Source: Alliance of Genome Resources disease annotations
Evidence codes: IEA electronic annotation

Associated genes (1):
- alms1 (ALMS1, centrosome and basal body associated protein): implicated via orthology, IEA based on ALMS1 (Hsa), Alms1 (Mmu); IEA based on ALMS1 (Hsa)

Disease: Alstrom syndrome
A syndrome that is characterized by multiorgan dysfunction. The key features are childhood obesity, blindness due to congenital retinal dystrophy, and sensorineural hearing loss with autosomal recessive inheritance and has material basis in mutations in the ALMS1 gene.
Identifier: DOID:0050473
Synonyms: ALMS; ALSS; Alstrom's syndrome; Alstrom Hallgren syndrome; Alstroms syndrome
Parent terms: is a autosomal recessive disease; is a ciliopathy; is a retinitis pigmentosa; is a syndrome; is a motor peripheral neuropathy
